# PSMC6

Organism: Homo sapiens
Source: Enrichr library BioPlex 2017
Set type: proteins that physically interact with the named protein or belong to its complex
Resource: http://bioplex.hms.harvard.edu/

Genes (14):
- ADRM1 (ADRM1 26S proteasome ubiquitin receptor)
- CCDC74B (coiled-coil domain containing 74B)
- CCDC92 (coiled-coil domain containing 92)
- PSMB3 (proteasome 20S subunit beta 3)
- PSMB9 (proteasome 20S subunit beta 9)
- PSMC1 (proteasome 26S subunit, ATPase 1)
- PSMC3 (proteasome 26S subunit, ATPase 3)
- PSMC4 (proteasome 26S subunit, ATPase 4)
- PSMC5 (proteasome 26S subunit, ATPase 5)
- PSMD12 (proteasome 26S subunit, non-ATPase 12)
- PSMD5 (proteasome 26S subunit, non-ATPase 5)
- PSMD9 (proteasome 26S subunit, non-ATPase 9)
- UCHL5 (ubiquitin C-terminal hydrolase L5)
- ZFAND2B (zinc finger AN1-type containing 2B)
